Disease: retinitis pigmentosa 2
Species: Caenorhabditis elegans
Database: Alliance of Genome Resources disease annotations
Description: A retinitis pigmentosa that has material basis in mutation in the RP2 gene on chromosome Xp11.3.
Identifier: DOID:0110415
Synonyms: RP2; RP2-RELATED CONDITION; RP2-RELATED DISORDERS
Parent terms: is a X-linked monogenic disease; is a retinitis pigmentosa
Evidence codes: IEA electronic annotation

Associated genes (2):
- arl-3 (ADP-ribosylation factor-like protein 3): implicated via orthology, IEA based on Arl3 (Mmu)
- rpi-2 (Protein XRP2): implicated via orthology, IEA based on RP2 (Hsa), Rp2 (Mmu), rp2 (Dre)
